Disease: Paget disease of bone 6
Species: Xenopus tropicalis
Database: Alliance of Genome Resources disease annotations
Description: A Paget's disease of bone that is characterized by adult onset of bone pain associated with polyostotic bone lesions primarily affecting the axial skeleton and that has material basis in heterozygous mutation in the ZNF687 gene on chromosome 1q21.
Identifier: DOID:0081369
Synonyms: Paget's disease of bone 6; PDB6; ZNF687-related condition
Parent terms: is a autosomal dominant disease; is a Paget disease of bone
Evidence codes: IEA electronic annotation

Associated genes (1):
- znf687 (zinc finger protein 687): implicated via orthology, IEA based on ZNF687 (Hsa)
